Organism: Macaca mulatta
Source: Gene Ontology annotations
Aspect: molecular function
Evidence codes: IBA biological aspect of ancestor; IEA electronic annotation

Genes annotated directly (1):
- DPYD: enables, IEA; IBA

GO term: dihydropyrimidine dehydrogenase (NADP+) activity
Catalysis of the reaction: 5,6-dihydrouracil + NADP+ = uracil + NADPH + H+.
Identifier: GO:0017113
Synonyms: dihydropyrimidine dehydrogenase activity
Parent terms: is a oxidoreductase activity, acting on the CH-CH group of donors, NAD or NADP as acceptor
